Organism: Homo sapiens
Source: Harmonizome dataset GeneSigDB Published Gene Signatures
Set type: PubMedID
Association: gene-PubMedID associations by PubMedID of publication reporting gene signature
Measurement: association by data aggregation

Genes (18):
MIR127, MIR135A1, MIR139, MIR145, MIR192, MIR193B, MIR196A1, MIR204, MIR22, MIR299, MIR324, MIR326, MIR373, MIR383, MIR429, MIR486-1, MIR493, MIR498

Gene list: 18308931-Table3
Study: PMID:18308931
Link: http://genesigdb.org/genesigdb/signaturedetail.jsp?signatureId=18308931-Table3
